vasopressin receptor activity
Xenopus laevis, Gene Ontology annotations

Combining with vasopressin to initiate a change in cell activity.

Identifier: GO:0005000
Parent terms: is a G protein-coupled peptide receptor activity
Aspect: molecular function
Evidence codes: IEA electronic annotation

Genes annotated directly: enables, IEA (8):
avpr2.L oxtr.L avpr1b.S avpr1a.S avpr1a.L avpr2.S npsr1.L oxtr.S
